Disease: Nephrosclerosis
Species: Homo sapiens
Database: DisGeNET, all sources
UMLS: C0027719
Class: Disease or Syndrome

Score 0.3 or more (11):
- ACTA2 (actin alpha 2, smooth muscle)
- ALOX5 (arachidonate 5-lipoxygenase)
- COL1A1 (collagen type I alpha 1 chain)
- COL3A1 (collagen type III alpha 1 chain)
- FGF2 (fibroblast growth factor 2)
- S100A4 (S100 calcium binding protein A4)
- CXCL12 (C-X-C motif chemokine ligand 12)
- TGFB1 (transforming growth factor beta 1)
- CXCR4 (C-X-C motif chemokine receptor 4)
- HIPK2 (homeodomain interacting protein kinase 2)
- ALPK1 (alpha kinase 1)

Score 0.1 to 0.3 (4):
- LTB4R (leukotriene B4 receptor)
- FGF10 (fibroblast growth factor 10)
- FGFR3 (fibroblast growth factor receptor 3)
- FGFR2 (fibroblast growth factor receptor 2)

Score below 0.1, mostly text-mined (26):
ALB, REN, ACTN4, AGT, ANGPT2, APOA2, BGN, BMP5, VPS51, CHGA, CYP4A11, DCN, ACE, HIF1A, IL17A, MPO, MUC1, MYH9, NTRK1, TPM3, VEGFA, NPHS2, SYNPO, MLYCD, CLIC4,
LPAL2
